Organism: Caenorhabditis elegans
Source: WormEnrichr library GO Cellular Component AutoRIF
Set type: genes linked to the term through PubMed papers that mention both

Genes (15):
daf-2, atfs-1, pccb-1, lin-11, isp-1, clpp-1, dve-1, ctl-1, spi-1, cps-6, pcca-1, drp-1, let-721, slcr-46.3, mec-3

Gene list: mitochondrial matrix (GO:0005759)
